Relations of Homo sapiens ADPGK in MSigDB transcription factor motif sets, through Pathway Commons

ADPGK has its expression controlled by CEBPG; E4F1; LEF1; POU3F2; SP1.